Organism: Homo sapiens
Source: Probes & Drugs

Targets (6):
- CHRM1 (cholinergic receptor muscarinic 1): antagonist; cellular pActivity 8.52
- CHRM2 (cholinergic receptor muscarinic 2): biochemical pActivity 8.52
- CHRM3 (cholinergic receptor muscarinic 3): antagonist; drug target
- CHRM4 (cholinergic receptor muscarinic 4): antagonist; biochemical pActivity 9.84
- KCNH2 (potassium voltage-gated channel subfamily H member 2): biochemical pActivity 4.85
- SLC6A3 (solute carrier family 6 member 3): biochemical pActivity 4.66

Compound: OXYPHENONIUM
